Organism: Homo sapiens
Source: DoRothEA, low-confidence levels D and E
Confidence scale: A (highest, curated) to E (lowest, predicted from motifs or co-expression)

Confidence E, positive mode of regulation (192):
ZBTB24, NAP1L2, COX15, KCTD18, ZNF552, SLC25A36, APH1B, ZNF627, MTMR4, DHX57, ZIK1, ZNF275, PPIP5K2, UFL1, ORC3, WDR17, FAM218A, MBTPS2, UNKL, KDM4D, HCFC2, ANGEL2, RANGAP1, DNAJB14, ARIH2OS,
ZNF268, CD46, FGFBP3, THAP6, GSPT2, ZRANB2, ZNF596, VPS29, ZKSCAN8, DMXL1, TATDN3, ALG10B, SPINDOC, THUMPD1, CIRBP, ZNF736, ZNF396, POT1, MFSD8, GTF3C3, KDM3B, HLCS, TPH1, NUDT16, BRD9,
LASP1NB, MBIP, H1-0, HMGN2, VAMP4, ZDHHC17, ZNF491, ZNF554, TRAPPC13, RAB12, COA5, GRM2, RFXAP, RCOR3, USP51, FHIP2A, SLC2A11, CCDC122, SMIM10L2B, RBIS, ZNF532, ZNF449, EPX, TNRC6A, CCT6B,
ADAT3, RBM43, COG1, RRAGB, ASTE1, SLC25A16, TRAPPC11, ZNF699, ICA1L, ZNF304, RFX5, TECTA, RMDN1, CCDC191, CLN5, PRTG, ZNF33A, PARP2, LYRM9, ZNG1A, ZNF682, IDNK, LUC7L2, ZNF844, CCDC82,
ASB8, DNAJA1, CCDC188, DDX17, PEX1, TMEM161B, ETAA1, MYSM1, NUP133, USP40, RADX, TBCEL, TTC32, CEP192, ZNF354C, DCAF16, DNAJC10, DUS4L, C17orf75, RASA1, XPO4, CARF, TRIM33, TUBGCP5, BBS2,
B4GALT3, SLC16A6, NHLRC3, LANCL1, GON4L, ARHGEF9, SERTAD1, HGSNAT, FBXO38, JADE3, RBM25, TENT2, OSBPL9, ARMCX5, ZNF226, ABCD3, TBC1D10B, TMEM62, MTX3, SEPSECS, TARBP1, PREPL, CUTC, RTCA, ZNF25,
SENP7, OGA, FNDC3A, ELAC1, RUSF1, RAD50, FPGT-TNNI3K, ZNF606, GSAP, IFT88, LYPLAL1, LMLN, TUBGCP3, RNF103, ATG101, WDR91, ZMAT1, VPS39, EID2B, FBXO4, NUP107, ZNF433, HACL1, LTN1, MARCHF6,
DOP1A, TNKS, ZNF75A, MASP2, ZNF302, ERMARD, ZNF7, RELCH, TTC34, SLC25A19, RARS2, ZNF287, IMPACT, FKTN, ATG14, MTR, H1-10

Transcription factor: ZNF441 (zinc finger protein 441)
